Gene class: Ribosomal proteins
Species: Homo sapiens
Database: Human Protein Atlas

Genes (180):
MRPL10 RPL5 MRPL33 RPL23A FAU RPL22 MRPL48 RPP38 RPS7 RPL3L UBA52 RPS4X RPS27 MRPL21 RPLP1 RPS15A MRPL35 MRPS6 MRPL9 PTCD3 RPS13 RPL18 MRPS24 MRPL46 MRPS14
MRPL22 MRPS9 MRPS18A RPS19 RPL35 MRPL50 RPS8 MRPL41 RPS27L RPL36A MRPS22 MRPL38 MRPS23 MRPS7 RPL36 MRPS34 RPL34 RPS21 MRPL13 RPL18A MRPL15 RPS2 MRPS18B RPS4Y1 MRPL52
SNU13 MRPL19 RPL23 RPS12 MRPS35 MRPS11 MRPL17 MRTO4 RPS24 RPS27A RPL6 RPL21 MRPS33 RPL15 MRPL14 RPL26 RPS18 MRPL37 MRPL28 MRPL57 MRPL53 MRPL12 MRPS5 MRPL20 RPS25
RPL19 RPL13A MRPL30 IMP3 MRPL24 RPL30 RPL39 RSL24D1 RPS26 MRPS26 MRPL27 RPS10 MRPL23 NHP2 MRPL4 MRPS16 RPL28 RPL10L RPS29 MRPL34 GADD45GIP1 MRPL47 NSA2 RPL24 RSL1D1
MRPL49 MRPS31 MRPL18 RPS23 MRPL43 MRPS28 RPL10 MRPS12 RPL7 RPL4 RPL3 RPS9 RPL27 MRPS18C RPL29 MRPS30 MRPL42 RPL7A DAP3 RPL22L1 RPS6 RPL17 RPS3A RPL10A MRPL2
MRPL32 MRPL40 RPS5 RPL37A MRPL39 AURKAIP1 MRPL54 MRPL3 RPSA RPL9 RPS16 MRPL55 RPL8 MRPS10 RACK1 RPL32 MRPL51 RPL41 MRPS15 RPL12 MRPL44 MRPS21 RPL7L1 RPL11 MRPS27
RPL13 MRPL11 RPS28 RPL37 RPL35A RPS4Y2 RPL36AL MRPL1 RPL38 RPS11 RPL39L RPL27A RPS17 RPS14 RPLP2 CHCHD1 RPS3 MRPL16 RPSA2 MRPS17 RPLP0 MRPS2 RPL26L1 MRPL36 RPL14
MRPL58 RPL31 RPS15 MRPS25 RPS20
